Set: Oxidative stress response
Species: Homo sapiens
Database: Harmonizome dataset WikiPathways Pathways 2024
Link: https://www.wikipathways.org/pathways/WP408.html
Set type: pathway
Association: protein-pathway associations from curated pathways
Measurement: association by literature curation

Genes (33):
- CAT (catalase)
- CYBB (cytochrome b-245 beta chain)
- CYP1A1 (cytochrome P450 family 1 subfamily A member 1)
- FOS (Fos proto-oncogene, AP-1 transcription factor subunit)
- GCLC (glutamate-cysteine ligase catalytic subunit)
- GPX1 (glutathione peroxidase 1)
- GPX3 (glutathione peroxidase 3)
- GSR (glutathione-disulfide reductase)
- GSTT2 (glutathione S-transferase theta 2 (gene/pseudogene))
- HMOX1 (heme oxygenase 1)
- JUNB (JunB proto-oncogene, AP-1 transcription factor subunit)
- MAOA (monoamine oxidase A)
- MAPK10 (mitogen-activated protein kinase 10)
- MAPK14 (mitogen-activated protein kinase 14)
- MGST1 (microsomal glutathione S-transferase 1)
- MT1X (metallothionein 1X)
- NFE2L2 (NFE2 like bZIP transcription factor 2)
- NFIX (nuclear factor I X)
- NFKB1 (nuclear factor kappa B subunit 1)
- NOX1 (NADPH oxidase 1)
- NOX3 (NADPH oxidase 3)
- NOX4 (NADPH oxidase 4)
- NOX5 (NADPH oxidase 5)
- NQO1 (NAD(P)H quinone dehydrogenase 1)
- SOD1 (superoxide dismutase 1)
- SOD2 (superoxide dismutase 2)
- SOD3 (superoxide dismutase 3)
- SP1 (Sp1 transcription factor)
- TXN2 (thioredoxin 2)
- TXNRD1 (thioredoxin reductase 1)
- TXNRD2 (thioredoxin reductase 2)
- UGT1A6 (UDP glucuronosyltransferase family 1 member A6)
- XDH (xanthine dehydrogenase)
